Organism: Homo sapiens
Source: Probes & Drugs

Targets (4):
- RPL23A (ribosomal protein L23a): biochemical pActivity 4.07
- RPL7 (ribosomal protein L7): inhibitor; drug target
- TK1 (thymidine kinase 1): inhibitor
- TKT (transketolase): biochemical pActivity 4.96

Compound: PENCICLOVIR
